# MP:0008249 abnormal common lymphocyte progenitor cell morphology

Organism: Mus musculus
Source: Enrichr library MGI Mammalian Phenotype 2017
Set type: genes associated with a phenotype

Genes (11):
Myb Msi2 Cxcl12 Bcl11a Hmgb3 Flt3l Pclaf Id2 Kras Arid3a Sod1
